Organism: Saccharomyces cerevisiae
Source: TFLink, small-scale evidence

Targets (42):
- ACH1 (acetyl-CoA hydrolase): array technology/partial DNA sequence identification by hybridization,chromatin immunoprecipitation assay,reverse transcription pcr [Yeastract]; PMID 24170807, 28373292, 15743812, 16880382
- ACS1 (acetate--CoA ligase 1): array technology/partial DNA sequence identification by hybridization,chromatin immunoprecipitation assay,reverse transcription pcr,tag visualisation by enzyme assay [Yeastract]; PMID 15743812, 9427394, 17974563, 18197247, 22761425, 23207903 and 3 more
- ADH2 (alcohol dehydrogenase ADH2): array technology/partial DNA sequence identification by hybridization,chromatin immunoprecipitation assay,enzymatic study,quantitative reverse transcription pcr,reverse transcription pcr,tag visualisation by enzyme assay [Yeastract]; PMID 25355315, 15743812, 17974563, 20139423, 18197247, 23207903 and 7 more
- ADY2 (Ady2p): array technology/partial DNA sequence identification by hybridization,chromatin immunoprecipitation assay,northern blot,reverse transcription pcr [Yeastract]; PMID 22306658, 15743812, 17974563, 18197247, 16880382, 17551510 and 2 more
- ALD3 (aldehyde dehydrogenase (NAD(+)) ALD3): array technology/partial DNA sequence identification by hybridization,chromatin immunoprecipitation array,chromatin immunoprecipitation assay,reverse transcription pcr [Yeastract]; PMID 15743812, 18197247, 16880382, 16709784, 17551510, 24170807
- ALD4 (aldehyde dehydrogenase (NADP(+)) ALD4): array technology/partial DNA sequence identification by hybridization,chromatin immunoprecipitation assay,reverse transcription pcr [Yeastract]; PMID 15743812, 18197247, 16880382, 17551510, 24170807
- ATO3 (putative ammonium permease ATO3): array technology/partial DNA sequence identification by hybridization,chromatin immunoprecipitation array,chromatin immunoprecipitation assay,reverse transcription pcr [Yeastract]; PMID 15743812, 17974563, 18197247, 16709784, 17551510, 24170807
- ATS1 (Ats1p): northern blot [Yeastract]; PMID 24170807, 16339724
- CRC1 (carnitine:acyl carnitine antiporter): array technology/partial DNA sequence identification by hybridization,reverse transcription pcr [Yeastract]; PMID 24170807, 18285336, 16880382
- CTA1 (catalase A): array technology/partial DNA sequence identification by hybridization,chromatin immunoprecipitation assay,electrophoretic mobility shift assay,northern blot,reverse transcription pcr,tag visualisation by enzyme assay [Yeastract]; PMID 15743812, 19583790, 18197247, 16880382, 17551510, 1899286 and 5 more
- CYB2 (L-lactate dehydrogenase (cytochrome)): array technology/partial DNA sequence identification by hybridization,chromatin immunoprecipitation assay,reverse transcription pcr,tag visualisation by enzyme assay [Yeastract]; PMID 15743812, 18197247, 16880382, 10972830, 24170807
- ECI1 (dodecenoyl-CoA isomerase): array technology/partial DNA sequence identification by hybridization,chromatin immunoprecipitation assay,reverse transcription pcr [Yeastract]; PMID 16880382, 17551510, 28321934, 24170807, 18285336
- ETR1 (enoyl-): tag visualisation by enzyme assay [Yeastract]; PMID 19583790, 24170807
- FAA1 (long-chain fatty acid-CoA ligase FAA1): chromatin immunoprecipitation array,chromatin immunoprecipitation assay,reverse transcription pcr [Yeastract]; PMID 12399584, 15743812, 28321934, 24170807
- FAA2 (medium-chain fatty acid-CoA ligase FAA2): array technology/partial DNA sequence identification by hybridization,chromatin immunoprecipitation assay,reverse transcription pcr [Yeastract]; PMID 17551510, 20139423, 15743812, 24170807
- FBP1 (fructose 1,6-bisphosphate 1-phosphatase): chromatin immunoprecipitation assay,reverse transcription pcr [Yeastract]; PMID 18197247, 15743812, 24170807, 17974563
- FDH1 (formate dehydrogenase (NAD+)): array technology/partial DNA sequence identification by hybridization,reverse transcription pcr [Yeastract]; PMID 24170807, 18197247, 16880382
- FOX2 (bifunctional hydroxyacyl-CoA dehydrogenase/enoyl-CoA hydratase FOX2): array technology/partial DNA sequence identification by hybridization,chromatin immunoprecipitation assay,northern blot,reverse transcription pcr [Yeastract]; PMID 15743812, 18197247, 16880382, 17551510, 24170807, 7500953 and 1 more
- GUT1 (glycerol kinase): array technology/partial DNA sequence identification by hybridization,chromatin immunoprecipitation assay,electrophoretic mobility shift assay,northern blot [Yeastract]; PMID 15743812, 10536147, 16880382, 8358828, 24170807
- IZH1 (PAQR-type receptor): reverse transcription pcr [Yeastract]; PMID 18285336, 24170807
- IZH2 (PAQR-type receptor): reverse transcription pcr [Yeastract]; PMID 18285336, 24170807
- IZH4 (Izh4p): reverse transcription pcr [Yeastract]; PMID 18285336, 24170807
- JEN1 (monocarboxylate/H+ symporter): array technology/partial DNA sequence identification by hybridization,chromatin immunoprecipitation assay,reverse transcription pcr [Yeastract]; PMID 15743812, 17974563, 18197247, 16880382, 24170807, 20139423
- MDH2 (malate dehydrogenase MDH2): chromatin immunoprecipitation assay,reverse transcription pcr [Yeastract]; PMID 18197247, 15743812, 24170807, 17974563
- MLS1 (malate synthase MLS1): chromatin immunoprecipitation assay,reverse transcription pcr [Yeastract]; PMID 25355315, 15743812, 17974563, 18197247, 24170807
- PEX1 (AAA family ATPase peroxin 1): northern blot,tag visualisation by enzyme assay [Yeastract]; PMID 7500953, 1899286, 24170807
- PEX11 (Pex11p): array technology/partial DNA sequence identification by hybridization,chromatin immunoprecipitation assay,northern blot [Yeastract]; PMID 18285336, 11431484, 24170807, 17551510
- PEX5 (Pex5p): reverse transcription pcr [Yeastract]; PMID 18285336, 24170807
- PGK1 (phosphoglycerate kinase): reverse transcription pcr [Yeastract]; PMID 18285336, 24170807
- PIP2 (oleate-activated transcription factor PIP2): array technology/partial DNA sequence identification by hybridization,chromatin immunoprecipitation assay,electrophoretic mobility shift assay,reverse transcription pcr [Yeastract]; PMID 23088601, 17551510, 12748191, 24170807, 18285336
- POT1 (acetyl-CoA C-acyltransferase): array technology/partial DNA sequence identification by hybridization,chromatin immunoprecipitation assay,northern blot,reverse transcription pcr,tag visualisation by luciferase assay [Yeastract]; PMID 15743812, 7914081, 18197247, 23088601, 17551510, 24170807 and 4 more
- POX1 (acyl-CoA oxidase): array technology/partial DNA sequence identification by hybridization,chromatin immunoprecipitation assay,northern blot,reverse transcription pcr [Yeastract]; PMID 18197247, 11431484, 22761425, 23207903, 16880382, 17551510 and 4 more
- PTK1 (putative serine/threonine protein kinase PTK1): array technology/partial DNA sequence identification by hybridization,chromatin immunoprecipitation assay,northern blot,reverse transcription pcr,tag visualisation by luciferase assay [Yeastract]; PMID 15743812, 7914081, 18197247, 23088601, 17551510, 24170807 and 4 more
- PXA1 (ATP-binding cassette long-chain fatty acid transporter PXA1): array technology/partial DNA sequence identification by hybridization,chromatin immunoprecipitation array,reverse transcription pcr [Yeastract]; PMID 15343339, 17551510, 28321934, 24170807, 18285336
- PXA2 (ATP-binding cassette long-chain fatty acid transporter PXA2): array technology/partial DNA sequence identification by hybridization,chromatin immunoprecipitation assay,reverse transcription pcr [Yeastract]; PMID 17551510, 28321934, 24170807
- QDR1 (multidrug transporter): reverse transcription pcr [Yeastract]; PMID 18285336, 24170807
- SER1 (O-phospho-L-serine:2-oxoglutarate transaminase): reverse transcription pcr [Yeastract]; PMID 18285336, 24170807
- SPG1 (Spg1p): array technology/partial DNA sequence identification by hybridization,chromatin immunoprecipitation assay,reverse transcription pcr [Yeastract]; PMID 24170807, 18197247, 15743812, 16880382
- SPS19 (2,4-dienoyl-CoA reductase (NADPH)): array technology/partial DNA sequence identification by hybridization,electrophoretic mobility shift assay,reverse transcription pcr,tag visualisation by enzyme assay [Yeastract]; PMID 11170849, 18197247, 17551510, 24170807, 20139423, 11170837
- UBA2 (E1 ubiquitin-activating protein UBA2): array technology/partial DNA sequence identification by hybridization,chromatin immunoprecipitation assay,electrophoretic mobility shift assay,reverse transcription pcr [Yeastract]; PMID 23088601, 17551510, 12748191, 24170807, 18285336
- USV1 (Usv1p): chromatin immunoprecipitation assay,northern blot [Yeastract]; PMID 18667581, 15743812, 24170807
- VMR1 (putative ATP-binding cassette multidrug transporter VMR1): tag visualisation by enzyme assay [Yeastract]; PMID 20846144, 24170807

Transcription factor: ADR1 (DNA-binding transcription factor ADR1)
